Factor: CNOT3 (CCR4-NOT transcription complex subunit 3) (part 1 of 8)
Species: Homo sapiens
Database: GTRD 20.06
Method: at least one ChIP-seq meta-cluster of the factor in the promoter, -1000 to +100 bp from the transcription start site

Bound genes (21180):
A1BG, A1BG-AS1, A2M-AS1, AAAS, AACS, AADAT, AAGAB, AAK1, AAMDC, AAMP, AANAT, AAR2, AARD, AARS1, AARS2, AARSD1, AASDH, AASDHPPT, AATF, ABAT, ABCA1, ABCA13, ABCA15P, ABCA17P, ABCA2,
ABCA3, ABCA5, ABCA7, ABCB10, ABCB10P4, ABCB4, ABCB6, ABCB7, ABCB8, ABCB9, ABCC1, ABCC10, ABCC11, ABCC12, ABCC13, ABCC3, ABCC4, ABCC5, ABCC6, ABCC8, ABCC9, ABCD1, ABCD1P2, ABCD3, ABCE1,
ABCF1, ABCF2, ABCF3, ABCG1, ABCG2, ABCG4, ABHD1, ABHD10, ABHD11, ABHD12, ABHD12B, ABHD13, ABHD14A, ABHD14A-ACY1, ABHD14B, ABHD15, ABHD16A, ABHD16B, ABHD17A, ABHD17B, ABHD17C, ABHD18, ABHD2, ABHD3, ABHD4,
ABHD5, ABHD6, ABHD8, ABI1, ABI2, ABI3, ABITRAM, ABL1, ABL2, ABLIM2, ABLIM3, ABO, ABR, ABRAXAS1, ABT1, ABTB1, ABTB2, ABTB3, AC000035.1, AC000067.1, AC000403.1, AC001226.1, AC002094.4, AC002101.1, AC002128.1,
AC002310.2, AC002310.4, AC002368.1, AC002398.2, AC002401.3, AC002456.1, AC002470.1, AC002480.4, AC003070.1, AC003101.2, AC003102.1, AC003688.2, AC003982.1, AC003986.1, AC004156.1, AC004233.3, AC004263.1, AC004522.3, AC004528.1, AC004528.2, AC004597.1, AC004637.1, AC004672.2, AC004706.1, AC004771.3,
AC004771.4, AC004803.1, AC004825.2, AC004839.2, AC004847.1, AC004854.2, AC004882.2, AC004895.1, AC004908.2, AC005013.1, AC005082.1, AC005224.1, AC005225.2, AC005229.4, AC005277.1, AC005288.1, AC005323.2, AC005324.5, AC005329.2, AC005332.1, AC005332.2, AC005332.4, AC005342.1, AC005379.1, AC005387.2,
AC005391.1, AC005486.1, AC005523.1, AC005544.1, AC005544.2, AC005586.2, AC005597.1, AC005606.2, AC005609.5, AC005614.1, AC005618.2, AC005625.1, AC005696.1, AC005696.2, AC005722.4, AC005736.2, AC005746.2, AC005759.1, AC005779.2, AC005785.1, AC005786.2, AC005837.4, AC005856.1, AC005901.1, AC005920.1,
AC005920.4, AC005954.2, AC006003.1, AC006013.1, AC006026.3, AC006027.1, AC006058.3, AC006115.1, AC006116.9, AC006449.1, AC006449.6, AC006450.1, AC006450.2, AC006483.2, AC006511.4, AC006538.1, AC007029.1, AC007114.2, AC007193.1, AC007223.1, AC007250.1, AC007283.1, AC007292.3, AC007384.1, AC007405.2,
AC007405.3, AC007493.2, AC007540.1, AC007563.2, AC007637.1, AC007656.2, AC007663.3, AC007686.3, AC007728.3, AC007787.1, AC007834.1, AC007881.3, AC007922.3, AC008060.2, AC008083.2, AC008115.1, AC008278.1, AC008403.3, AC008406.3, AC008438.2, AC008494.3, AC008525.2, AC008543.5, AC008567.2, AC008569.1,
AC008572.1, AC008608.2, AC008622.2, AC008667.3, AC008667.4, AC008686.1, AC008734.2, AC008735.1, AC008735.2, AC008735.4, AC008736.2, AC008738.1, AC008750.5, AC008760.2, AC008761.1, AC008763.1, AC008764.6, AC008764.7, AC008808.1, AC008825.1, AC008878.4, AC008897.2, AC008992.1, AC009041.1, AC009041.4,
AC009061.1, AC009065.1, AC009065.5, AC009088.1, AC009097.2, AC009118.2, AC009119.2, AC009126.1, AC009133.2, AC009133.3, AC009133.4, AC009163.7, AC009292.2, AC009309.1, AC009403.2, AC009487.1, AC009487.3, AC009495.3, AC009522.1, AC009542.1, AC009560.1, AC009570.1, AC009630.3, AC009704.2, AC009716.1,
AC009720.1, AC009812.1, AC009955.3, AC009955.4, AC009961.1, AC010198.1, AC010223.1, AC010271.2, AC010319.3, AC010320.1, AC010336.1, AC010336.3, AC010422.2, AC010487.3, AC010504.1, AC010525.1, AC010531.7, AC010536.2, AC010536.3, AC010542.5, AC010618.2, AC010624.2, AC010654.1, AC010719.1, AC010729.2,
AC010735.2, AC010761.2, AC010761.6, AC010907.1, AC010907.2, AC010913.1, AC010969.1, AC010973.2, AC010980.1, AC010997.2, AC010997.3, AC010997.5, AC011445.1, AC011445.2, AC011450.1, AC011455.1, AC011461.1, AC011465.1, AC011466.1, AC011466.3, AC011468.5, AC011474.2, AC011479.3, AC011483.1, AC011495.3,
AC011498.1, AC011498.2, AC011510.1, AC011511.3, AC011603.3, AC011676.1, AC011676.4, AC011815.1, AC011815.2, AC012150.1, AC012306.2, AC012313.7, AC012313.9, AC012322.1, AC012358.3, AC012363.1, AC012368.1, AC012485.1, AC012508.1, AC012513.1, AC012531.1, AC012574.1, AC012615.1, AC012615.2, AC012615.4,
AC012676.1, AC012676.3, AC013356.4, AC013394.1, AC013553.3, AC013565.3, AC013726.1, AC015712.1, AC015726.2, AC015795.1, AC015802.1, AC015802.4, AC015813.4, AC015819.1, AC015849.2, AC015849.4, AC015853.2, AC015871.4, AC015912.3, AC015917.2, AC015977.2, AC016027.1, AC016257.1, AC016396.2, AC016405.2,
AC016588.1, AC016590.1, AC016700.3, AC016735.1, AC016737.2, AC016738.1, AC016773.1, AC016876.3, AC017074.2, AC017083.1, AC017100.1, AC017104.1, AC017116.1, AC018521.3, AC018521.4, AC018529.1, AC018553.1, AC018553.2, AC018558.1, AC018558.2, AC018638.6, AC018653.1, AC018653.3, AC018680.1, AC018685.1,
AC018730.1, AC018731.1, AC018755.1, AC018761.3, AC018926.2, AC019131.1, AC019254.1, AC019254.2, AC019257.2, AC020558.1, AC020558.2, AC020659.2, AC020765.2, AC020907.4, AC020910.5, AC020922.4, AC020928.2, AC020934.2, AC020978.4, AC021016.3, AC021087.4, AC021134.1, AC021146.12, AC021188.1, AC021242.3,
AC021491.1, AC021534.1, AC021549.1, AC021594.2, AC021733.2, AC022007.1, AC022034.4, AC022098.2, AC022098.4, AC022113.1, AC022144.1, AC022154.1, AC022167.2, AC022182.1, AC022182.2, AC022188.1, AC022364.1, AC022400.2, AC022405.1, AC022509.3, AC022613.2, AC022726.2, AC022784.3, AC022915.3, AC022916.1,
AC023034.1, AC023078.1, AC023300.1, AC023509.3, AC023511.1, AC023790.2, AC023830.3, AC024267.6, AC024560.1, AC024575.1, AC024651.2, AC024884.2, AC025048.1, AC025259.1, AC025262.1, AC025283.2, AC025287.2, AC025287.3, AC025580.3, AC025754.1, AC025766.1, AC026191.1, AC026202.2, AC026202.3, AC026336.3,
AC026458.2, AC026471.1, AC026471.5, AC026495.1, AC026620.1, AC026691.1, AC026740.1, AC026770.1, AC026803.2, AC026954.3, AC027031.2, AC027088.1, AC027097.2, AC027243.1, AC027243.2, AC027290.1, AC027307.1, AC027307.3, AC027449.1, AC027451.1, AC027601.3, AC027644.3, AC027682.2, AC027682.5, AC027682.6,
AC034102.3, AC034102.6, AC034102.7, AC034114.2, AC034206.1, AC039056.2, AC040169.3, AC040174.1, AC040914.1, AC040934.1, AC040977.1, AC044849.1, AC044873.1, AC048341.2, AC051649.1, AC053503.4, AC053503.5, AC055717.2, AC055811.3, AC061709.2, AC061961.1, AC063976.1, AC063977.6, AC064801.1, AC064805.1,
AC064807.3, AC064834.1, AC064836.2, AC064836.3, AC064853.1, AC067750.1, AC067930.1, AC067930.3, AC067960.1, AC068014.1, AC068025.1, AC068205.1, AC068205.2, AC068385.1, AC068389.2, AC068418.1, AC068473.2, AC068473.5, AC068580.1, AC068594.1, AC068724.1, AC068790.6, AC068831.6, AC068898.1, AC068987.2,
AC068993.2, AC069148.1, AC069185.1, AC069213.1, AC069285.2, AC073046.1, AC073050.1, AC073133.1, AC073263.2, AC073314.1, AC073389.1, AC073508.3, AC073842.2, AC073862.1, AC073912.2, AC073957.1, AC074032.1, AC074044.1, AC074050.2, AC074135.2, AC074212.1, AC078802.1, AC078846.1, AC078909.1, AC078929.1,
AC079031.1, AC079174.1, AC079178.1, AC079305.1, AC079305.3, AC079313.2, AC079336.1, AC079336.4, AC079414.1, AC079447.1, AC079610.1, AC079790.1, AC079834.2, AC079949.1, AC079949.2, AC080013.5, AC080038.2, AC080188.1, AC083841.3, AC083843.2, AC083880.1, AC084018.1, AC084018.2, AC084082.1, AC084125.1,
AC084125.3, AC084125.4, AC084809.1, AC084864.1, AC087239.1, AC087276.2, AC087280.2, AC087289.2, AC087289.5, AC087386.1, AC087393.2, AC087623.2, AC087741.1, AC087752.3, AC090115.1, AC090358.1, AC090360.1, AC090398.1, AC090527.3, AC090607.5, AC090630.1, AC090826.2, AC090844.2, AC090912.1, AC090983.1,
AC091045.1, AC091133.3, AC091212.1, AC091271.1, AC091544.2, AC091564.5, AC091588.1, AC091729.2, AC091849.2, AC091951.2, AC091965.1, AC092119.3, AC092127.1, AC092143.2, AC092279.1, AC092295.1, AC092447.4, AC092468.1, AC092535.4, AC092574.2, AC092634.4, AC092667.1, AC092675.2, AC092687.3, AC092720.1,
AC092807.3, AC092811.1, AC092944.1, AC093152.1, AC093249.2, AC093458.1, AC093459.1, AC093503.1, AC093512.1, AC093620.1, AC093627.7, AC093677.2, AC093702.1, AC093732.1, AC093734.1, AC093904.1, AC096536.2, AC096649.1, AC096711.2, AC096920.1, AC097358.2, AC097372.1, AC097381.3, AC097639.1, AC097724.1,
AC098614.1, AC098828.2, AC098850.2, AC098934.4, AC099343.2, AC099398.1, AC099567.1, AC099684.3, AC099786.3, AC099811.5, AC100775.1, AC100778.2, AC100778.3, AC100791.1, AC100791.3, AC100793.2, AC100835.1, AC103702.1, AC103724.3, AC103739.1, AC103809.1, AC103952.1, AC104002.3, AC104123.1, AC104129.1,
AC104184.1, AC104187.1, AC104472.1, AC104521.1, AC104532.2, AC104534.1, AC104564.2, AC104564.3, AC104564.4, AC104662.2, AC104664.1, AC104758.2, AC104964.2, AC104985.1, AC104985.2, AC105020.6, AC105105.3, AC105137.2, AC105219.2, AC105393.1, AC105393.2, AC105415.1, AC105935.1, AC106028.2, AC106738.1,
AC106739.1, AC106744.1, AC106745.1, AC106782.5, AC106789.1, AC106795.3, AC106799.1, AC106886.3, AC107072.1, AC107373.2, AC108025.1, AC108102.1, AC108134.2, AC108142.1, AC108488.1, AC108681.1, AC108865.1, AC109309.1, AC109349.1, AC109462.3, AC110285.4, AC110285.5, AC110285.6, AC110769.1, AC110769.2,
AC111152.2, AC112176.1, AC112220.2, AC112236.2, AC112907.1, AC112907.3, AC113133.1, AC113189.1, AC113194.1, AC113391.1, AC113398.2, AC114271.1, AC114488.3, AC114730.2, AC114803.1, AC114956.3, AC115618.1, AC116021.1, AC116025.2, AC116036.2, AC116348.3, AC116351.2, AC117394.2, AC118553.1, AC118755.2,
AC118758.3, AC119403.1, AC119427.1, AC120024.1, AC120498.10, AC120498.9, AC121338.2, AC121757.1, AC121761.2, AC122138.1, AC122710.1, AC124283.3, AC124301.1, AC125494.1, AC125807.2, AC126175.2, AC126177.3, AC126696.1, AC126763.1, AC126773.6, AC127002.2, AC127029.2, AC127496.2, AC127496.6, AC128687.2,
AC128709.1, AC129507.3, AC130343.2, AC131157.1, AC131212.1, AC131235.3, AC132872.1, AC132872.2, AC132938.1, AC133540.1, AC133550.3, AC133552.5, AC133919.1, AC134043.2, AC134312.1, AC134312.3, AC134312.4, AC134349.1, AC134682.1, AC134772.1, AC135012.1, AC135048.2, AC135048.3, AC135050.3, AC135050.5,
AC135178.2, AC135178.4, AC136475.4, AC136475.5, AC136475.7, AC137590.1, AC137590.2, AC137630.3, AC137834.2, AC138028.3, AC138207.4, AC138230.1, AC138466.1, AC138512.1, AC138904.3, AC138932.2, AC139100.1, AC139149.1, AC139493.2, AC139530.1, AC139887.1, AC140118.1, AC142472.1, AC144450.1, AC144831.1,
AC144836.1, AC145124.1, AC145207.1, AC145207.7, AC145285.3, AC147067.1, AC148477.2, AC211433.2, AC211476.2, AC233280.1, AC233701.1, AC233702.9, AC233728.1, AC233992.3, AC242426.2, AC242426.3, AC243547.2, AC243571.2, AC243585.2, AC243773.1, AC243829.1, AC244452.3, AC244453.2, AC244517.11, AC244517.4,
AC244517.9, AC245041.2, AC245140.2, AC245164.1, AC245884.1, AC254562.2, AC254629.1, ACAA1, ACAA2, ACACA, ACACB, ACAD10, ACAD11, ACAD8, ACAD9, ACADL, ACADM, ACADS, ACADSB, ACADVL, ACAN, ACAP1, ACAP2, ACAP3, ACAT1,
ACAT2, ACBD3, ACBD4, ACBD5, ACBD7, ACCS, ACD, ACE, ACER1, ACER2, ACER3, ACHE, ACIN1, ACKR2, ACKR3, ACLY, ACO1, ACO2, ACOT1, ACOT11, ACOT12, ACOT13, ACOT2, ACOT4, ACOT7,
ACOT8, ACOT9, ACOX1, ACOX2, ACOX3, ACOXL, ACP1, ACP2, ACP5, ACP6, ACP7, ACRBP, ACRP1, ACSBG1, ACSF2, ACSF3, ACSL1, ACSL3, ACSL4, ACSL6, ACSL6-AS1, ACSM4, ACSS1, ACSS2, ACSS3,
ACTA1, ACTB, ACTBP14, ACTE1P, ACTG1, ACTG1P14, ACTG1P19, ACTG1P23, ACTG1P25, ACTG2, ACTL6A, ACTL6B, ACTL8, ACTMAP, ACTN1, ACTN1-DT, ACTN2, ACTN3, ACTN4, ACTN4P1, ACTR10, ACTR1A, ACTR1B, ACTR2, ACTR3,
ACTR3B, ACTR3C, ACTR5, ACTR6, ACTR8, ACVR1, ACVR1B, ACVR1C, ACVR2A, ACVR2B, ACVR2B-AS1, ACVRL1, ACY1, ACY3, ACYP1, ACYP2, AD000671.3, ADA, ADAD1, ADAD2, ADAM10, ADAM11, ADAM15, ADAM17, ADAM18,
ADAM19, ADAM22, ADAM23, ADAM29, ADAM30, ADAM32, ADAM33, ADAM3A, ADAM5, ADAM6, ADAM8, ADAM9, ADAMTS1, ADAMTS10, ADAMTS12, ADAMTS13, ADAMTS14, ADAMTS15, ADAMTS16, ADAMTS16-DT, ADAMTS17, ADAMTS18, ADAMTS19, ADAMTS2, ADAMTS20,
ADAMTS3, ADAMTS5, ADAMTS7, ADAMTS7P1, ADAMTS7P3, ADAMTS9, ADAMTSL1, ADAMTSL2, ADAMTSL4, ADAMTSL4-AS2, ADAMTSL5, ADAP1, ADAP2, ADAR, ADARB1, ADARB2, ADAT1, ADAT2, ADAT3, ADCK1, ADCK2, ADCK5, ADCY1, ADCY10P1, ADCY2,
ADCY3, ADCY4, ADCY5, ADCY6, ADCY6-DT, ADCY7, ADCY8, ADCY9, ADCYAP1, ADCYAP1R1, ADD1, ADD2, ADD3, ADD3-AS1, ADGB, ADGB-DT, ADGRA1, ADGRA3, ADGRA3P1, ADGRB1, ADGRB2, ADGRB3, ADGRD2, ADGRE2, ADGRE3,
ADGRE5, ADGRF3, ADGRG1, ADGRG2, ADGRG3, ADGRG4, ADGRG5, ADGRG6, ADGRL1, ADGRL1-AS1, ADGRL3, ADGRL4, ADGRV1, ADH5, ADHFE1, ADI1, ADIG, ADIPOR1, ADIPOR2, ADIRF, ADISSP, ADK, ADM, ADM2, ADM5,
ADNP, ADNP-AS1, ADNP2, ADO, ADORA1, ADORA2A, ADORA2A-AS1, ADORA2B, ADPGK, ADPRH, ADPRM, ADPRS, ADRA1A, ADRA1B, ADRA1D, ADRA2A, ADRA2B, ADRA2C, ADRB1, ADRM1, ADSL, ADSS1, AEBP1, AEBP2, AEN,
AF038458.2, AF067845.5, AF106564.1, AF111167.1, AF129075.2, AF129408.1, AF131216.4, AF186192.1, AF186192.3, AF213884.3, AFAP1, AFAP1L1, AFAP1L2, AFDN, AFF1, AFF2, AFF3, AFF4, AFF4-DT, AFG1L, AFG2A, AFG3L1P, AFMID, AFTPH, AGA,
AGAP1, AGAP12P, AGAP2, AGAP2-AS1, AGAP3, AGAP5, AGAP6, AGBL1, AGBL2, AGBL3, AGBL4, AGBL5, AGBL5-AS1, AGER, AGFG1, AGFG2, AGGF1P6, AGGF1P7, AGK, AGK-DT, AGL, AGMAT, AGMO, AGO1, AGO2,
AGO3, AGO4, AGPAT1, AGPAT2, AGPAT3, AGPAT4, AGPAT5, AGPS, AGPS-DT, AGRN, AGTPBP1, AGTR1, AGTRAP, AHCTF1, AHCY, AHCYL1, AHCYL2, AHCYP4, AHDC1, AHI1, AHI1-DT, AHNAK, AHNAK2, AHRR, AHSA1,
AHSA2P, AIDA, AIDAP2, AIF1L, AIFM1, AIFM2, AIFM3, AIG1, AIMP2, AIP, AIRIM, AJ239328.1, AJAP1, AJUBA, AK1, AK2, AK3, AK3P4, AK4, AK5, AK6, AK7, AK8, AK9, AKAIN1,
AKAP1, AKAP1-DT, AKAP10, AKAP11, AKAP12, AKAP13, AKAP17A, AKAP19, AKAP2, AKAP5, AKAP7, AKAP8, AKAP8L, AKAP9, AKIP1, AKIRIN1, AKIRIN2, AKNA, AKR1A1, AKR1D1, AKR1E2, AKR7A2, AKR7L, AKT1, AKT1S1,
AKT2, AKT3, AKTIP, AL008635.1, AL020996.1, AL020997.2, AL021391.1, AL021707.6, AL021878.2, AL022157.1, AL022313.2, AL022313.4, AL022323.2, AL022328.1, AL022341.2, AL023803.3, AL023806.1, AL023881.1, AL031186.1, AL031432.3, AL031587.2, AL031665.2, AL031674.1, AL031709.1, AL031710.2,
AL031714.1, AL031716.1, AL031848.1, AL031848.2, AL033528.2, AL034428.1, AL034548.1, AL035250.2, AL035404.2, AL035420.3, AL035425.2, AL035427.1, AL035701.1, AL049597.2, AL049612.1, AL049780.2, AL049796.1, AL049840.4, AL049870.3, AL049874.3, AL050403.2, AL080276.2, AL096869.3, AL109614.1, AL109811.4,
AL109837.2, AL109945.1, AL109976.1, AL117190.2, AL117328.2, AL117335.1, AL117348.1, AL117379.1, AL118522.1, AL118558.3, AL121578.3, AL121672.1, AL121761.1, AL121796.1, AL121820.2, AL121829.2, AL121906.1, AL121985.1, AL121992.2, AL132642.1, AL132712.1, AL132857.1, AL133230.1, AL133255.1, AL133279.3,
AL133346.1, AL133387.1, AL133396.2, AL133492.1, AL133499.1, AL133551.1, AL135905.1, AL135960.1, AL136131.2, AL136131.3, AL136172.1, AL136307.1, AL136309.4, AL136360.2, AL136982.7, AL137009.1, AL137026.1, AL137027.1, AL137060.3, AL137078.1, AL137244.1, AL137856.1, AL138762.1, AL138767.1, AL138831.1,
AL138831.2, AL138885.2, AL138895.1, AL138918.1, AL138966.2, AL138995.1, AL139035.1, AL139099.4, AL139123.1, AL139193.1, AL139286.2, AL139287.1, AL139288.1, AL139384.2, AL139412.1, AL139420.2, AL139424.1, AL157392.3, AL157414.2, AL157813.1, AL157832.1, AL157832.2, AL157888.1, AL157904.1, AL158055.1,
AL158151.3, AL158152.2, AL158166.1, AL158211.3, AL158835.2, AL159153.1, AL160291.1, AL160313.1, AL160408.4, AL160411.1, AL161638.1, AL161645.1, AL161668.1, AL161669.3, AL161729.1, AL161729.2, AL161756.1, AL161772.1, AL161785.3, AL162151.1, AL162171.1, AL162231.2, AL162258.2, AL162274.1, AL162274.2,
AL162311.3, AL162386.2, AL162391.1, AL162412.1, AL162426.1, AL162497.1, AL162713.1, AL353052.2, AL353593.1, AL353708.1, AL353708.3, AL353732.1, AL353771.1, AL353801.3, AL353803.4, AL354707.1, AL354811.1, AL354836.1, AL354861.3, AL354892.1, AL354919.2, AL354984.2, AL355001.2, AL355075.4, AL355310.3,
AL355472.2, AL355490.2, AL355803.1, AL356309.1, AL356310.1, AL356441.1, AL356652.1, AL356740.3, AL356859.1, AL357033.3, AL357054.3, AL357078.1, AL357314.1, AL357673.2, AL358472.4, AL358473.1, AL358613.2, AL359182.1, AL359237.1, AL359317.1, AL359397.1, AL359649.1, AL359710.1, AL359711.2, AL359764.1,
AL359851.1, AL359878.1, AL359915.1, AL360182.2, AL365295.1, AL365330.1, AL365356.4, AL365436.2, AL390294.1, AL390816.2, AL390860.1, AL390866.1, AL390961.1, AL391069.3, AL391262.1, AL391869.1, AL391988.1, AL392046.1, AL392172.1, AL442128.2, AL445237.1, AL445288.1, AL445645.1, AL445685.1, AL449423.1,
AL450306.1, AL450344.3, AL450990.1, AL450992.1, AL451007.2, AL451085.1, AL499627.1, AL500522.1, AL512288.1, AL512380.2, AL512488.1, AL512598.1, AL512604.3, AL512625.2, AL513190.1, AL513211.1, AL513320.1, AL513327.1, AL583722.1, AL583722.2, AL589739.1, AL589765.4, AL589843.1, AL589923.1, AL590235.1,
AL590438.1, AL590714.1, AL590787.1, AL591643.1, AL591845.1, AL591895.1, AL592166.1, AL592295.4, AL592424.1, AL592464.1, AL592464.2, AL592494.2, AL596087.3, AL596094.1, AL596202.1, AL596247.1, AL596442.2, AL606537.1, AL606970.2, AL611929.1, AL627171.1, AL645608.1, AL645608.2, AL645608.5, AL645608.7,
AL645924.1, AL645941.3, AL662844.4, AL663074.1, AL669970.2, AL691403.2, AL691432.2, AL691459.1, AL713866.1, AL731577.2, AL732314.6, AL732437.1, AL807752.2, ALAD, ALAS1, ALCAM, ALDH16A1, ALDH18A1, ALDH1A2, ALDH1A3, ALDH1A3-AS1, ALDH1B1, ALDH1L1, ALDH1L2, ALDH2,
ALDH3A1, ALDH3A2, ALDH3B1, ALDH3B2, ALDH4A1, ALDH5A1, ALDH6A1, ALDH7A1, ALDH9A1, ALDOA, ALDOC, ALG1, ALG11, ALG12, ALG13, ALG1L10P, ALG1L2, ALG1L9P, ALG2, ALG3, ALG5, ALG6, ALG8, ALG9, ALK,
ALKAL1, ALKAL2, ALKBH1, ALKBH2, ALKBH3, ALKBH4, ALKBH5, ALKBH6, ALKBH7, ALMS1, ALOX12, ALOX12B, ALOX12P2, ALOX15, ALOX5, ALOX5AP, ALOXE3, ALPL, ALPP, ALS2CL, ALX1, ALX4, ALYREF, AMACR, AMBP,
AMD1, AMDHD1, AMDHD2, AMER1, AMER3, AMFR, AMH, AMIGO1, AMIGO2, AMIGO3, AMMECR1, AMMECR1L, AMN, AMN1, AMN1-AS1, AMOT, AMOTL1, AMOTL2, AMPD2, AMPD3, AMPH, AMT, AMZ1, AMZ2, AMZ2P1,
ANAPC1, ANAPC10, ANAPC11, ANAPC13, ANAPC15, ANAPC16, ANAPC2, ANAPC4, ANAPC5, ANG, ANGEL1, ANGEL2, ANGPTL2, ANGPTL4, ANGPTL6, ANGPTL8, ANHX, ANK1, ANK2, ANK3, ANKAR, ANKDD1A, ANKEF1, ANKFY1, ANKH,
ANKHD1, ANKHD1-DT, ANKHD1-EIF4EBP3, ANKIB1, ANKK1, ANKLE1, ANKLE2, ANKMY1, ANKMY2, ANKRA2, ANKRD10, ANKRD11, ANKRD12, ANKRD13A, ANKRD13B, ANKRD13C, ANKRD13C-DT, ANKRD13D, ANKRD16, ANKRD17, ANKRD17-DT, ANKRD18B, ANKRD19P, ANKRD2, ANKRD20A11P,
ANKRD20A3P, ANKRD20A5P, ANKRD20A8P, ANKRD23, ANKRD24, ANKRD26, ANKRD26P3, ANKRD27, ANKRD28, ANKRD29, ANKRD30A, ANKRD30B, ANKRD30BL, ANKRD31, ANKRD33, ANKRD33B, ANKRD33BP1, ANKRD34A, ANKRD34B, ANKRD34C-AS1, ANKRD35, ANKRD36, ANKRD36B, ANKRD36BP2, ANKRD36C,
ANKRD37, ANKRD39, ANKRD40, ANKRD42, ANKRD42-DT, ANKRD44, ANKRD45, ANKRD46, ANKRD50, ANKRD52, ANKRD53, ANKRD54, ANKRD6, ANKRD60, ANKRD62, ANKRD9, ANKS1A, ANKS1B, ANKS3, ANKS6, ANKZF1, ANLN, ANO1, ANO10, ANO2,
ANO3, ANO4, ANO6, ANO7, ANO8, ANO9, ANOS1, ANP32A, ANP32B, ANP32BP1, ANP32E, ANPEP, ANTKMT, ANTXR1, ANTXR2, ANTXRL, ANXA11, ANXA2, ANXA2R-AS1, ANXA3, ANXA4, ANXA5, ANXA6, ANXA7, ANXA8,
AOC1, AOPEP, AP000282.1, AP000317.1, AP000345.2, AP000350.5, AP000640.1, AP000692.2, AP000697.1, AP000721.2, AP000753.1, AP000769.2, AP000781.1, AP000808.1, AP000842.1, AP000864.1, AP000879.2, AP000892.1, AP000894.3, AP000894.4, AP000911.1, AP000919.4, AP000936.1, AP000941.1, AP001025.1,
AP001029.1, AP001046.1, AP001062.1, AP001062.2, AP001062.3, AP001063.1, AP001094.1, AP001107.2, AP001107.3, AP001107.4, AP001107.5, AP001107.6, AP001160.2, AP001160.3, AP001178.1, AP001198.2, AP001266.2, AP001267.1, AP001267.2, AP001269.4, AP001363.2, AP001412.1, AP001432.1, AP001437.1, AP001453.1,
AP001458.1, AP001476.1, AP001476.2, AP001496.2, AP001619.1, AP001625.2, AP001893.3, AP002433.1, AP002478.2, AP002770.1, AP002807.1, AP003068.1, AP003068.3, AP003071.3, AP003119.3, AP003306.2, AP003419.2, AP003419.3, AP003555.2, AP003559.1, AP003680.1, AP003900.1, AP004550.1, AP004609.3, AP005131.3,
AP005262.2, AP005264.1, AP005264.3, AP005329.3, AP005901.2, AP006287.2, AP006587.1, AP006621.1, AP006748.1, AP1AR, AP1B1, AP1G1, AP1G2, AP1M1, AP1M2, AP1S1, AP1S2, AP1S3, AP2A1, AP2A2, AP2B1, AP2M1, AP2S1, AP3B2, AP3D1,
AP3M1, AP3M2, AP3S1, AP3S2, AP4B1, AP4E1, AP4M1, AP4S1, AP5B1, AP5M1, AP5S1, AP5Z1, APAF1, APBA1, APBA3, APBB1, APBB1IP, APBB2, APBB3, APC, APC2, APCDD1, APCDD1L, APCDD1L-DT, APEH,
APEX1, APEX2, APH1A, APH1B, API5, APIP, APLF, APLN, APLNR, APLP1, APLP2, APMAP, APOA1, APOA4, APOB, APOBEC3D, APOBEC3F, APOBEC3G, APOBEC3H, APOC4, APOL3, APOLD1, APOLTP, APOM, APOO,
APP, APP-DT, APPBP2, APPL1, APPL2, APTR, APTX, AQP12A, AQP2, AQP3, AQP4, AQP5, AQP5-AS1, AQP7, AR, ARAF, ARAP1, ARAP2, ARAP3, ARB2A, ARCN1, AREG, ARF1, ARF3, ARF4,
ARF5, ARF6, ARFGAP1, ARFGAP2, ARFGAP3, ARFGEF1, ARFGEF1-DT, ARFGEF2, ARFGEF3, ARFIP1, ARFIP2, ARFRP1, ARG2, ARGLU1, ARHGAP1, ARHGAP10, ARHGAP11A, ARHGAP11B-DT, ARHGAP12, ARHGAP17, ARHGAP20, ARHGAP21, ARHGAP22, ARHGAP23, ARHGAP24,
ARHGAP25, ARHGAP26, ARHGAP27, ARHGAP28, ARHGAP29, ARHGAP29-AS1, ARHGAP30, ARHGAP31, ARHGAP31-AS1, ARHGAP32, ARHGAP33, ARHGAP35, ARHGAP36, ARHGAP39, ARHGAP4, ARHGAP40, ARHGAP42, ARHGAP42P3, ARHGAP44, ARHGAP45, ARHGAP5, ARHGAP6, ARHGAP8, ARHGAP9, ARHGDIA,
ARHGEF1, ARHGEF10, ARHGEF10L, ARHGEF11, ARHGEF12, ARHGEF15, ARHGEF16, ARHGEF17, ARHGEF18, ARHGEF19, ARHGEF2, ARHGEF2-AS2, ARHGEF25, ARHGEF26, ARHGEF26-AS1, ARHGEF28, ARHGEF3, ARHGEF33, ARHGEF35, ARHGEF37, ARHGEF39, ARHGEF4, ARHGEF40, ARHGEF6, ARHGEF7,
ARHGEF7-AS2, ARHGEF9, ARID1A, ARID1B, ARID2, ARID3A, ARID3B, ARID3C, ARID4A, ARID4B, ARID5A, ARIH1, ARIH2, ARIH2OS, ARK2C, ARK2N, ARL1, ARL10, ARL11, ARL13B, ARL14EP, ARL15, ARL16, ARL2, ARL2-SNX15,
ARL2BP, ARL2BPP10, ARL3, ARL4A, ARL4C, ARL4D, ARL5A, ARL5AP3, ARL5B, ARL5C, ARL6, ARL6IP1, ARL6IP4, ARL6IP6, ARL8A, ARL8B, ARL8BP1, ARMC10, ARMC2, ARMC3, ARMC5, ARMC6, ARMC7, ARMC8, ARMC9,
ARMCX3, ARMCX4, ARMH1, ARMH3, ARMH4, ARNT, ARNT2, ARNT2-DT, ARPC1A, ARPC1B, ARPC1BP1, ARPC2, ARPC3, ARPC4, ARPC4-TTLL3, ARPC5, ARPC5L, ARPIN, ARPIN-AP3S2, ARPP19, ARPP21, ARRB1, ARRB2, ARRDC1, ARRDC1-AS1,
ARRDC2, ARRDC3, ARRDC3-AS1, ARRDC4, ARSA, ARSD, ARSG, ARSI, ARSJ, ARSK, ART5, ARTN, ARV1, ARVCF, ARX, AS3MT, ASAH1, ASAH2B, ASAP1, ASAP2, ASAP3, ASB1, ASB10, ASB11, ASB13,
ASB16-AS1, ASB18, ASB6, ASB7, ASCC1, ASCC2, ASCC3, ASCL1, ASCL2, ASCL5, ASF1A, ASF1B, ASGR1, ASH1L, ASH2L, ASIC1, ASIC2, ASIC3, ASIC4, ASL, ASNS, ASNSD1, ASPA, ASPDH, ASPG,
ASPH, ASPHD1, ASPHD2, ASPSCR1, ASRGL1, ASS1, ASTE1, ASTILCS, ASTL, ASTN1, ASTN2, ASXL1, ASXL2, ASXL3, ASZ1, ATAD1, ATAD2, ATAD2B, ATAD3A, ATAD3B, ATAD3C, ATAT1, ATCAY, ATE1, ATF1,
ATF2, ATF3, ATF4, ATF5, ATF7, ATF7-NPFF, ATF7IP, ATF7IP2, ATG10, ATG101, ATG12, ATG13, ATG14, ATG16L1, ATG16L2, ATG2A, ATG3, ATG4A, ATG4B, ATG4C, ATG4D, ATG5, ATG7, ATG9A, ATG9B,
ATIC, ATL1, ATL2, ATL3, ATM, ATMIN, ATMINP1, ATN1, ATOH1, ATOH8, ATOSA, ATOSB, ATOSBP1, ATOX1, ATP10A, ATP10D, ATP11A, ATP11A-AS1, ATP11B, ATP11C, ATP13A1, ATP13A2, ATP13A3, ATP13A4, ATP1A1,
ATP1A1-AS1, ATP1A2, ATP1A3, ATP1B1, ATP1B2, ATP1B3, ATP23, ATP2A1, ATP2A1-AS1, ATP2A2, ATP2A3, ATP2B1, ATP2B1-AS1, ATP2B2, ATP2B3, ATP2C1, ATP2C2, ATP4A, ATP4B, ATP5F1A, ATP5F1B, ATP5F1C, ATP5F1D, ATP5F1E, ATP5IF1,
ATP5MC1, ATP5MC2, ATP5MC3, ATP5ME, ATP5MG, ATP5MJ, ATP5MK, ATP5PB, ATP5PD, ATP5PF, ATP5PO, ATP6AP1, ATP6AP1-DT, ATP6AP2, ATP6V0A1, ATP6V0A2, ATP6V0A4, ATP6V0B, ATP6V0C, ATP6V0CP3, ATP6V0D1, ATP6V0D1-DT, ATP6V0E1, ATP6V0E2, ATP6V0E2-AS1,
ATP6V1A, ATP6V1B1-AS1, ATP6V1B2, ATP6V1C1, ATP6V1C2, ATP6V1D, ATP6V1E2, ATP6V1F, ATP6V1G1, ATP6V1G2, ATP6V1H, ATP7A, ATP7B, ATP8A1, ATP8A2, ATP8B1, ATP8B1-AS1, ATP8B2, ATP8B3, ATP8B4, ATP8B5P, ATP9A, ATP9B, ATPAF1, ATPAF2,
ATPSCKMT, ATR, ATRAID, ATRN, ATRNL1, ATRX, ATXN1, ATXN10, ATXN1L, ATXN2, ATXN2-AS, ATXN2L, ATXN3, ATXN7, ATXN7L1, ATXN7L2, ATXN7L3, ATXN7L3-AS1, ATXN7L3B, ATXN8OS, AUH, AUNIP, AUP1, AURKA, AURKAIP1,
AURKB, AURKBP1, AURKC, AUTS2, AVEN, AVIL, AVL9, AVP, AVPI1, AVPR1A, AVPR1B, AVPR1B-DT, AVPR2, AXDND1, AXIN2, AXL, AZI2, AZIN1, AZIN2, AZU1, B2M, B3GALNT1, B3GALNT2, B3GALT4, B3GALT5,
B3GALT5-AS1, B3GALT6, B3GALT9, B3GAT1, B3GAT2, B3GAT3, B3GLCT, B3GNT2, B3GNT3, B3GNT4, B3GNT5, B3GNT7, B3GNT8, B4GALNT1, B4GALNT2, B4GALNT3, B4GALNT4, B4GALT1, B4GALT1-AS1, B4GALT2, B4GALT3, B4GALT4, B4GALT6, B4GALT7, B4GAT1,
B4GAT1-DT, B9D1, B9D2, BAALC, BABAM1, BABAM2, BACC1, BACE1, BACE2, BACH2, BAD, BAG1, BAG3, BAG5, BAG6, BAHCC1, BAHD1, BAIAP2, BAIAP2-DT, BAIAP2L1, BAIAP2L2, BAIAP3, BAK1, BAMBI, BANF1,
BANP, BAP1, BARD1, BARHL1, BARHL2, BARX1, BARX1-DT, BARX2, BASP1, BASP1-AS1, BATF, BATF3, BAX, BAZ1A, BAZ1A-AS1, BAZ1B, BAZ2A, BAZ2B, BBC3, BBIP1, BBLN, BBLNP1, BBOF1, BBS1, BBS10,
BBS12, BBS2, BBS5, BBS7, BBS7-DT, BBS9, BBX, BCAM, BCAN, BCAP29, BCAP31, BCAR1, BCAR1P1, BCAR3, BCAR4, BCAS1, BCAS3, BCAS4, BCAT1, BCAT2, BCCIP, BCDIN3D, BCDIN3D-AS1, BCKDHA, BCKDHB,
BCKDK, BCL10, BCL11A, BCL11B, BCL2, BCL2L1, BCL2L10, BCL2L11, BCL2L12, BCL2L13, BCL2L14, BCL2L2, BCL2L2-PABPN1, BCL3, BCL6, BCL6B, BCL7A, BCL7B, BCL7C, BCL9, BCL9L, BCLAF1, BCOR, BCORL1, BCR,
BCRP8, BCS1L, BDH1, BDKRB1, BDKRB2, BDNF, BDNF-AS, BDP1, BEAN1, BECN1, BECN2, BEGAIN, BEND2, BEND3, BEND4, BEND5, BEND6, BEND7, BEST1, BEST2, BET1L, BEX1, BEX2, BEX3, BFAR,
BFSP1, BFSP2, BGN, BHLHA15, BHLHA9, BHLHE22-AS1, BHLHE40, BHLHE41, BHMT, BHMT2, BICC1, BICD1, BICD2, BICDL1, BICDL2, BICRA, BICRA-AS2, BICRAL, BID, BIK, BIN1, BIN2, BIN3, BIRC2, BIRC3,
BIRC5, BIRC6, BIVM, BKGD, BLACE, BLCAP, BLM, BLMH, BLNK, BLOC1S1, BLOC1S2, BLOC1S3, BLOC1S6, BLTP1, BLTP2, BLTP3A, BLTP3B, BLTP3B-DT, BLVRA, BLVRB, BLZF1, BMAL1, BMAL2, BMERB1, BMF,
BMI1, BMP1, BMP2, BMP2K, BMP2K-DT, BMP3, BMP4, BMP6, BMP7, BMP8A, BMP8B, BMPER, BMPR1A, BMPR1AP1, BMPR1B, BMPR2, BMS1, BMS1P17, BMS1P22, BMS1P4, BMS1P4-AGAP5, BNC1, BNC2, BNIP2, BNIP3,
BNIP3L, BNIP3P1, BOC, BOD1, BOD1L1, BOD1L2, BOK, BOLA1, BOLA2B, BOLA2P2, BOLA3, BOLA3-DT, BOLL, BOP1, BORA, BORCS5, BORCS8, BPHL, BPIFB6, BPNT2, BPTF, BRAF, BRAFP1, BRAP, BRAT1
